# visceral heterotaxy

Organism: Homo sapiens
Source: Alliance of Genome Resources disease annotations
Evidence codes: IAGP association of genotype and phenotype; IEA electronic annotation

A physical disorder characterized by the abnormal distribution of the major visceral organs within the chest and abdomen.

Associated genes (37):
- MEGF8 (multiple EGF like domains 8): implicated via orthology, IEA based on Megf8 (Mmu)
- AP1B1 (adaptor related protein complex 1 subunit beta 1): implicated via orthology, IEA based on Ap1b1 (Mmu)
- MTRR (5-methyltetrahydrofolate-homocysteine methyltransferase reductase): implicated via orthology, IEA based on mtrr (Dre)
- DEMA1 (DPM1 ER membrane anchor 1): implicated via orthology, IEA based on Dema1 (Mmu)
- CFC1 (cryptic, EGF-CFC family member 1): implicated via orthology, IEA based on Cfc1 (Mmu)
- SLIT2 (slit guidance ligand 2): implicated via orthology, IEA based on Slit2 (Mmu)
- DNAH5 (dynein axonemal heavy chain 5): implicated via orthology, IEA based on Dnah5 (Mmu)
- IFT74 (intraflagellar transport 74): implicated via orthology, IEA based on Ift74 (Mmu)
- MMP21 (matrix metallopeptidase 21): implicated via orthology, IEA based on Mmp21 (Mmu)
- DAW1 (dynein assembly factor with WD repeats 1): implicated via orthology, IEA based on Daw1 (Mmu)
- PHKA2 (phosphorylase kinase regulatory subunit alpha 2): implicated via orthology, IEA based on phka2 (Dre)
- TBC1D32 (TBC1 domain family member 32): implicated via orthology, IEA based on Tbc1d32 (Mmu)
- DNAAF3 (dynein axonemal assembly factor 3): implicated via orthology, IEA based on Dnaaf3 (Mmu)
- ACVR2B (activin A receptor type 2B): implicated via orthology, IEA based on Acvr2b (Mmu) | implicated, IAGP PMID:21864452; IAGP PMID:30622330; IAGP PMID:9916847
- CIROZ (ciliated left-right organizer protein containing ZP-N domains): implicated via orthology, IEA based on Ciroz (Mmu)
- CPLANE2 (ciliogenesis and planar polarity effector complex subunit 2): implicated via orthology, IEA based on Cplane2 (Mmu)
- COX5A (cytochrome c oxidase subunit 5A): implicated via orthology, IEA based on cox5aa (Dre)
- TAFAZZIN (tafazzin, phospholipid-lysophospholipid transacylase): implicated via orthology, IEA based on tafazzin (Dre)
- FOXH1 (forkhead box H1): implicated via orthology, IEA based on Foxh1 (Mmu)
- CFAP53 (cilia and flagella associated protein 53): implicated via orthology, IEA based on cfap53 (Dre)
- PCSK5 (proprotein convertase subtilisin/kexin type 5): implicated via orthology, IEA based on Pcsk5 (Mmu)
- DNAH11 (dynein axonemal heavy chain 11): implicated via orthology, IEA based on Dnah11 (Mmu)
- DRC1 (dynein regulatory complex subunit 1): implicated via orthology, IEA based on Drc1 (Mmu)
- CFC1B (cryptic, EGF-CFC family member 1B): implicated, IAGP PMID:11062482; IAGP PMID:25423076 | implicated via orthology, IEA based on Cfc1 (Mmu)
- CEP290 (centrosomal protein 290): implicated via orthology, IEA based on Cep290 (Mmu)
- ODAD2 (outer dynein arm docking complex subunit 2): implicated via orthology, IEA based on Odad2 (Mmu)
- PSME4 (proteasome activator subunit 4): implicated via orthology, IEA based on Psme4 (Mmu)
- ANKS6 (ankyrin repeat and sterile alpha motif domain containing 6): implicated via orthology, IEA based on Anks6 (Mmu)
- RFX3 (regulatory factor X3): implicated via orthology, IEA based on Rfx3 (Mmu)
- TMEM67 (transmembrane protein 67): implicated via orthology, IEA based on Tmem67 (Mmu)
- CC2D2A (coiled-coil and C2 domain containing 2A): implicated via orthology, IEA based on Cc2d2a (Mmu)
- ZIC3 (Zic family zinc finger 3): implicated via orthology, IEA based on Zic3 (Mmu), zic3 (Dre)
- OSBPL1A (oxysterol binding protein like 1A): implicated via orthology, IEA based on osbpl1a (Dre)
- CC2D1A (coiled-coil and C2 domain containing 1A): implicated via orthology, IEA based on cc2d1a (Dre)
- DNAI1 (dynein axonemal intermediate chain 1): implicated via orthology, IEA based on Dnai1 (Mmu)
- CCDC39 (coiled-coil domain 39 molecular ruler complex subunit): implicated via orthology, IEA based on Ccdc39 (Mmu)
- BICC1 (BicC family RNA binding protein 1): implicated via orthology, IEA based on Bicc1 (Mmu)

Further genes annotated to more specific terms (8):
- CFAP45 (cilia and flagella associated protein 45)
- CFAP52 (cilia and flagella associated protein 52)
- CIROP (ciliated left-right organizer metallopeptidase)
- DAND5 (DAN domain BMP antagonist family member 5)
- GDF1 (growth differentiation factor 1)
- MNS1 (meiosis specific nuclear structural 1)
- NODAL (nodal growth differentiation factor)
- PKD1L1 (polycystin 1 like 1, transient receptor potential channel interacting)

Identifier: DOID:0050545
Synonyms: asplenia syndrome; asplenia syndromes; asplenia with cardiovascular anomalies; bilateral right-sidedness sequence; heterotaxia; heterotaxia syndrome
Parent terms: is a physical disorder; is a congenital heart disease; is a syndrome; is a splenic disease; is a Multiple Abnormalities
Child terms with annotated genes: visceral heterotaxy 1 (1); visceral heterotaxy 2 (1); visceral heterotaxy 4 (1); right atrial isomerism (5); visceral heterotaxy 5 (2); Visceroatrial Heterotaxy, Autosomal Recessive (9)
